GO term: oncostatin-M receptor binding
Species: Homo sapiens
Database: Gene Ontology annotations
Description: Binding to an oncostatin-M receptor.
Identifier: GO:0005147
Parent terms: is a cytokine receptor binding
Aspect: molecular function
Evidence codes: IEA electronic annotation; IPI physical interaction; TAS traceable author statement

Genes annotated directly (1):
- OSM (oncostatin M): enables, IPI with IL6ST PMID:8999038; IPI with OSMR PMID:8999038; TAS PMID:9920829; IEA
